Organism: Homo sapiens
Source: HumanCyc, ConsensusPathDB

Genes (5):
ASRGL1, GOT1, AGA, GOT1L1, ASPG

Pathway: asparagine degradation
